# combined oxidative phosphorylation deficiency 24

Organism: Xenopus laevis
Source: Alliance of Genome Resources disease annotations
Evidence codes: IEA electronic annotation

A combined oxidative phosphorylation deficiency typically characterized by delayed neurodevelopment, refractory seizures, hypotonia, and hearing impairment that has material basis in homozygous or compound heterozygous mutation in the NARS2 gene on chromosome 11q14.1.

Associated genes (2):
- nars2.L (asparaginyl-tRNA synthetase 2, mitochondrial L homeolog): implicated via orthology, IEA based on NARS2 (Hsa)
- nars2.S (asparaginyl-tRNA synthetase 2, mitochondrial S homeolog): implicated via orthology, IEA based on NARS2 (Hsa)

Identifier: DOID:0111485
Synonyms: COMBINED OXIDATIVE PHOSPHORYLATION DEFECT TYPE 24; COXPD24
Parent terms: is a autosomal recessive disease; is a combined oxidative phosphorylation deficiency
